GTEx Thyroid 20-29 vs 60-69
Homo sapiens, Enrichr library GTEx Aging Signatures 2021

Set type: genes differentially expressed between older and younger samples
Resource: https://gtexportal.org/

Up-regulated or higher (250):
LINC02232 RORB VWA3A FGB H2BC17 CYP24A1 HADHAP1 PAX2 H2BC6 H4C5 CCDC54 HES5 SUMO4 SERPINE1 DUXAP8 KLK5 EIF3EP4 REXO6P FYB2 IFNG CBLN4 DUSP2 BMPR1B FOS ADM
CCN1 LOC101928266 FCAR PLK5 RPL7AP22 LOC105375431 ARHGAP44-AS1 KLRC2 GDF15 CLC FOSB SLCO1B3 IFNG-AS1 BFSP2 ISL1 PRM1 CSAG1 ATF3 CTNNA3 LMX1A NKAIN4 CACNA2D3-AS1 DUSP5 CA1 PPIAP52
BSN-DT PCDHA8 DPYD-AS1 LOC101927023 DUX4L26 AHSP SH3GL3 ALX1 EPHA10 PROK2 WNT16 LINC00313 MUC16 LOC93429 PURPL RGS8 POU3F4 ALAS2 C6orf118 ZFP36 GNLY ABCB5 BHLHE40 RN7SL368P HBB
DGKB LINC02384 CLEC4M PYHIN1 IZUMO1R EPHA5 EGR2 SNORD14E SLC7A3 SPHKAP LINC00670 ESM1 ZNF683 H2AC7 ANKRD30B OR7E28P DEFA4 GZMH SLC52A1 DRC1 TCIM MFAP5 KIR3DX1 LOC339260 MYH15
RN7SL838P SLED1 FILNC1 FLNC-AS1 GREM1-AS1 LINC00237 CCL3 LINC00517 H2BC10 GBA3 BMP3 DEPDC1B SSX3 HSPA1A SLC6A3 KCNJ3 CXCL2 ZBTB20-AS1 CACNA1B GPR12 ODAD2 PTGS2 MEIOB LOC100419679 H2BC26
P2RX2 PRND LINC01133 RP1 FGG LEPR H2BC8 IFITM5 H2BC7 H4C2 NTF4 H2BC14 CSF3 PVALB CXCL1 CDHR4 LOC105375166 JUN RAG2 VSX1 GYPA CIMAP1C KIR2DL3 MTHFD2P1 HBM
LIPI SVOPL TMEM130 EPHA7 CFAP107 APOC3 LINC00648 EGOT IL2 PPBP LINC01291 NR4A1 HBA1 EGR1 PPP1R8P1 SYT12 LOC340268 HSPA6 CA2 COL22A1 KLK1 MCF2 RNF148 SPTA1 HBG2
ACTA2-AS1 LINC00885 SLC4A1 HSPA1B FGA PTCHD4 RAD17P1 ANGPTL5 HBA2 NXF3 PIK3C2G KRTAP5-AS1 HBQ1 PRL CPAMD8 EOMES NPAS4 PF4 DTHD1 GLB1L3 AGR3 DNAJB1 DDX4 EGR3 WNT7B
SFRP4 ZBBX LOC100422263 H2BC9 CXCL8 NPFFR1 RAB26 TAFA3 F2RL3 CAP2P1 KAAG1 APOA2 DOCK4-AS1 SLC2A14 HBD CADM2 OSTN POU6F2 LOC100420214 LOC102724428 SLC27A6 CEACAM3 ADGRE3 SPAG6 SOAT2
LPA LINC00504 APOH CNNM1 MMP8 MMP27 SYNPR RPL13AP12 LOC157273 CRPPA-AS1 LOC100192426 UGT3A2 SLC2A3 DEFA3 H3C10 GATA5 STC1 LINC02055 H1-3 IQCF1 WNT10A H2BC18 KRTAP5-1 RPSAP36 TERLR1

Down-regulated or lower (250):
ABCC3, ACKR5, ADAMDEC1, ADAMTS15, ADIPOQ, ADRA1B, AFF2, AKR1B10, AKR1C1, AKR1C2, ARHGAP23P1, ART1, ASCL1, ASPNAT, ATP4A, AURKB, BBOX1, BEND3P2, BOLA2P2, BPIFA1, C1QA, C1QB, C1QC, C4B, C5AR2,
CACNA1G-AS1, CASR, CBLN2, CCDC73, CCR1, CCR2, CD163, CD180, CD300LG, CD68, CIDEC, CIR1P2, CLP1, CNMD, CNR1, CRISPLD2, CTAGE15, CYCSP3, CYP19A1, DHRS9, DIO1, DIO3, DISP2, DPEP1, DPP10,
DPP10-AS1, DPPA4, DTL, EBI3, ECEL1, F13A1, FABP4, FAM110D, FAM170A, FAM43A, FCN3, FFAR3, FLT3, FZD10, GAPT, GAS8-AS1, GDF3, GIMAP6, GIMAP7, GJA5, GPAM, GPIHBP1, GPR34, GPR82, GSDMA,
GSDMC, HAR1B, HHIPL2, HPGD, HRCT1, HSFX1, HTR3C, INKA1, ITM2BP1, KARS1P2, KCNS2, KIRREL2, KLF14, KNSTRN, KRT18P28, KRT36, LBP, LCN6, LGALS12, LINC00163, LINC00485, LINC00543, LINC00545, LINC00562, LINC00942,
LINC01168, LINC01446, LINC01483, LINC01519, LINC01736, LINC01783, LINC01864, LINC01929, LINC01960, LINC01968, LINC01978, LINC02037, LINC02159, LINC02285, LINC02535, LINC02869, LOC100128317, LOC100419170, LOC100419700, LOC100419928, LOC100420580, LOC100421622, LOC100509620, LOC101928858, LOC101929719,
LOC102723701, LOC102724843, LOC105373780, LOC107985433, LOC283194, LOC339685, LOC391674, LOC400553, LOC644909, LRRC10B, LRRC4, LUCAT1, LY86, LYZ, MAB21L3, MAG, MARCO, MFSD2A, MIR22HG, MMP3, MS4A4A, MSL3B, MTCO1P12, MTCO1P22, MTCO1P40,
MTCO1P53, MYF6, NAPSB, NDP, NMRAL2P, NPTX1, NPY2R, NPY2R-AS1, NQO1, OPALIN, OR7E158P, OSGIN1, PCSK1, PCSK2, PGDP1, PHEX, PI15, PIANP, PLA2G2A, PPM1K-DT, PPP1R14B-AS1, PTENP1-AS, REG1A, RFLNB, RN7SL138P,
RN7SL34P, RN7SL650P, RN7SL753P, RN7SL81P, RNASE2, RNASE6, RPL10AP11, RPL21P42, RPL21P58, RPL21P89, RPL23AP81, RPL23AP85, RPL7AP24, RPS13P7, RPSAP20, RTL9, RTP3, SBK3, SCD, SCGN, SERPINA3, SERPINB3, SERPINE3, SERPINF2, SFTA2,
SFTPB, SIGLEC12, SIGLEC7, SIGLEC8, SLA, SLC18A1, SLC7A11, SLC7A11-AS1, SMUG1P1, SNAI2, SNORA12, SNORA5B, SNORA74B, SP6, SPC25, SRPX, SRXN1, SSTR2, STON1-GTF2A1L, TAS2R1, TBXA2R, TCL1A, TECTB, TIMD4, TIMP4,
TIPE2, TLR8, TM4SF20, TMT1B, TRARG1, TRIM16, TRIM16L, TUBA1C, TUBAP11, TUBB4B, TXNRD1, UBASH3B, UGT1A1, UGT1A6, UMODL1, UMODL1-AS1, USH1C, UTY, VSIG10L2, VSIG4, WNT9B, ZCCHC12, ZNF469, ZNF804A, ZNRF3-AS1
